ABHD2
Homo sapiens, miEAA, NPInter mature

microRNAs (47):
hsa-miR-33a-3p, hsa-miR-29b-2-5p, hsa-miR-613, hsa-miR-150-3p, hsa-miR-373-3p, hsa-miR-509-3-5p, hsa-miR-3151-5p, hsa-miR-371a-3p, hsa-miR-1539, hsa-miR-192-3p, hsa-miR-4322, hsa-miR-185-3p, hsa-miR-1-3p, hsa-miR-137-3p, hsa-miR-548x-3p, hsa-miR-1207-3p, hsa-miR-4252, hsa-miR-215-5p, hsa-miR-194-3p, hsa-miR-1184, hsa-miR-1825, hsa-miR-331-3p, hsa-miR-16-1-3p, hsa-miR-34c-3p, hsa-miR-29a-3p,
hsa-miR-4283, hsa-miR-26a-2-3p, hsa-miR-103a-2-5p, hsa-miR-637, hsa-miR-33b-3p, hsa-miR-3136-5p, hsa-miR-616-3p, hsa-miR-155-3p, hsa-miR-509-3p, hsa-miR-3192-5p, hsa-miR-4294, hsa-miR-338-3p, hsa-miR-107, hsa-miR-206, hsa-miR-3187-3p, hsa-miR-629-3p, hsa-miR-1324, hsa-miR-490-3p, hsa-miR-302a-3p, hsa-miR-766-3p, hsa-miR-449c-3p, hsa-miR-92a-2-5p
